Disease: Herpes Simplex Encephalitis
Species: Rattus norvegicus
Database: Rat Genome Database disease ontology annotations
Description: An acute (or rarely chronic) inflammatory process of the brain caused by SIMPLEXVIRUS infections which may be fatal. The majority of infections are caused by human herpesvirus 1 (HERPESVIRUS 1, HUMAN) and less often by human herpesvirus 2 (HERPESVIRUS 2, HUMAN). Clinical manifestations include FEVER; HEADACHE; SEIZURES; HALLUCINATIONS; behavioral alterations; APHASIA; hemiparesis; and COMA. Pathologically, the condition is marked by a hemorrhagic necrosis involving the medial and inferior TEMPORAL LOBE and orbital regions of the FRONTAL LOBE. (From Adams et al., Principles of Neurology, 6th ed, pp751-4)
Identifier: DOID:9003870
Synonyms: herpes encephalitis; Herpes Simplex Encephalitides; Herpes Simplex Meningoencephalitides; Herpes Simplex Meningoencephalitis; Herpetic Acute Necrotizing Encephalitis; Herpetic Encephalitides
Parent terms: is a viral encephalitis; is a herpes simplex
Child terms with annotated genes: immunodeficiency 132A (1); Herpes Simplex Encephalitis 7 (1); ENCEPHALOPATHY, ACUTE, INFECTION-INDUCED (HERPES-SPECIFIC), 10 (1); Herpes Simplex Encephalitis 4 (1); Herpes Simplex Encephalitis 1 (3); Immunodeficiency 83 (1)
Evidence codes: IDA direct assay; IEP expression pattern; ISO sequence orthology

Genes annotated directly (19):
- Apoe (apolipoprotein E): susceptibility, ISO PMID:11118260
- Aqp4 (aquaporin 4): ISO PMID:17454447
- Calca (calcitonin-related polypeptide alpha): treatment, IDA PMID:22761571
- Calcr (calcitonin receptor): treatment, IDA PMID:22761571
- Ccr2 (C-C motif chemokine receptor 2): ISO PMID:22377584
- Ccr5 (C-C motif chemokine receptor 5): ISO PMID:23391218
- Cx3cr1 (C-X3-C motif chemokine receptor 1): ISO PMID:22377584
- Gdnf (glial cell derived neurotrophic factor): ISO PMID:15950786
- Il1rl1 (interleukin 1 receptor-like 1): severity, ISO PMID:26872602
- Lta (lymphotoxin alpha): ISO PMID:11145686
- Mmp2 (matrix metallopeptidase 2): ISO PMID:15364410
- Mmp9 (matrix metallopeptidase 9): ISO PMID:15364410 | treatment, ISO PMID:20483026
- Palb2 (partner and localizer of BRCA2): ISO from ClinVar PMID:17200668
- Stat4 (signal transducer and activator of transcription 4): susceptibility, ISO PMID:17266445
- Tcf20 (transcription factor 20): ISO from ClinVar PMID:25741868
- Tlr2 (toll-like receptor 2): IEP PMID:20806060 | disease progression, ISO PMID:14739339
- Tlr4 (toll-like receptor 4): IEP PMID:20806060
- Tlr9 (toll-like receptor 9): resistance, IEP PMID:20806060
- Vwf (von Willebrand factor): ISO PMID:27224245

Genes annotated directly: ISO from CTD (5):
- Irf3 (interferon regulatory factor 3)
- Unc93b1 (unc-93B1 regulator of TLR signaling)
- Ticam1 (TIR domain containing adaptor molecule 1)
- Traf3 (Tnf receptor-associated factor 3)
- Tlr3 (toll-like receptor 3)

Further genes annotated to more specific terms (2):
- Snora31 (small nucleolar RNA, H/ACA box 31)
- Tbk1 (TANK-binding kinase 1)
